Phenotype: Abnormality of the upper respiratory tract
Species: Homo sapiens
Database: Human Phenotype Ontology gene annotations
Description: An abnormality of the upper respiratory tract.
Identifier: HP:0002087
Synonyms: Upper respiratory tract issues
Parent terms: is a Abnormal respiratory system morphology
Child terms with annotated genes: Abnormal paranasal sinus morphology (202); Abnormality of the pharynx (250); Abnormality of the larynx (236)
Further genes annotated only to more specific terms: 534

Genes with this phenotype in their diseases (4):
- LAMA3 (laminin subunit alpha 3): Severe generalized junctional epidermolysis bullosa (ORPHA:79404, occasional)
- LAMB3 (laminin subunit beta 3): Severe generalized junctional epidermolysis bullosa (ORPHA:79404, occasional)
- HLA-DRB1 (major histocompatibility complex, class II, DR beta 1): Autoimmune pulmonary alveolar proteinosis (ORPHA:747, frequent)
- LAMC2 (laminin subunit gamma 2): Severe generalized junctional epidermolysis bullosa (ORPHA:79404, occasional)
